GO term: lipid droplet disassembly
Species: Arabidopsis thaliana
Database: Gene Ontology annotations
Description: The disaggregation of a lipid particle into its constituent components.
Identifier: GO:1905691
Synonyms: adiposome disassembly; lipid body disassembly; lipid droplet reserve breakdown; lipid particle disassembly
Parent terms: is a lipid droplet organization; is a organelle disassembly
Aspect: biological process
Evidence codes: IMP mutant phenotype

Genes annotated directly (1):
- AT4G10790 (UBX domain-containing protein): acts upstream of or within, IMP PMID:30087208
